Organism: Arabidopsis thaliana
Source: AGRIS AtRegNet

Confirmed direct targets, PMID 25533953 (1):
AT4G28370

Transcription factor: TCP8 (AT1G58100)
